Gene list: Paraneoplastic pemphigus
Species: Homo sapiens
Database: Enrichr library DisGeNET
Set type: genes associated with a disease
Resource: https://www.disgenet.org

Genes (9):
- A2ML1 (alpha-2-macroglobulin like 1)
- COL17A1 (collagen type XVII alpha 1 chain)
- DSG1 (desmoglein 1)
- DSG2 (desmoglein 2)
- DSG3 (desmoglein 3)
- EVPL (envoplakin)
- HLA-DRB1 (major histocompatibility complex, class II, DR beta 1)
- PPL (periplakin)
- RBM45 (RNA binding motif protein 45)
